Organism: Homo sapiens
Source: Enrichr library Pfam InterPro Domains
Set type: genes whose proteins contain a domain or belong to a family
Resource: ftp://ftp.ebi.ac.uk/pub/databases/interpro/

Genes (190):
SSB, SYNCRIP, SRSF12, SRSF3, RBM4B, CSTF2, LOC81691, RBMS3, PABPN1, RBM11, SAFB, RRP7A, MSI2, SRSF11, PPIE, HNRNPA3, DAZ2, RBM42, ELAVL4, TAF15, TUT1, SRSF8, RBMY1J, RP11-78J21.1, G3BP2,
PPARGC1A, NOL8, TIA1, RBM34, PABPC1L, ZCRB1, RBM18, UHMK1, LOC642558, NCBP2, ZNF638, EWSR1, DAZ3, RAVER2, HNRNPR, PPARGC1B, ELAVL1, DAZAP1, ELAVL2, HNRNPH3, BOLL, TRNAU1AP, ENOX2, ELAVL3, HNRNPA1,
RBM24, CELF6, RALYL, NUCLEOLIN, CELF3, SAFB2, SRSF4, RBM41, CNOT4, SPEN, G3BP1, RBM47, PUF60, SLIRP, RBMY1D, IPR000504, SRSF6, PPIL4, RBM12B, HNRNPCL1, CPEB2, CPEB4, FUS, RBM12, HNRNPA2B1,
CELF4, TNRC6C, HNRNPM, RBPMS, U2SURP, DAZ1, NONO, SF3B6, RBM15B, PABPC3, RBM38, ALYREF, RBM23, SRSF9, TIAL1, RBPMS2, SNRPB2, CIRBP, RBMX, DAZ4, MYEF2, A1CF, EIF3B, RBMS1, EIF3G,
DND1, RALY, PABPC5, RBM39, RBMY1B, NIFK, RBMX2, HNRNPAB, TRA2A, RNPS1, SETD1A, RBFOX1, RBM14, CELF2, SRSF7, SLTM, RBM26, ENOX1, RBM8A, HNRNPA0, RBM27, U2AF2, CPSF7, RBM44, TRA2B,
CPSF6, EIF4H, RBMY1A1, CELF1, PABPC4, IGF2BP2, ZRSR2, SNRPA, SNRNP35, PABPC1L2B, SART3, HNRNPF, SRSF1, SCAF4, NELFE, PPRC1, SREK1, HNRNPLL, RBM3, PTBP1, IGF2BP1, PSPC1, HNRNPC, POLDIP3, HNRNPH2,
ESRP2, RBM22, LARP7, DAZL, ESRP1, SCAF8, RBMS2, RBM19, RBM17, RBM5, EIF4B, SRSF2, CPEB3, SRSF5, RBM28, CELF5, TARDBP, HTATSF1, HNRNPDL, HNRNPD, RNPC3, RBMY1E, RAVER1, CSTF2T, RBFOX2,
SNRNP70, RBM4, RBM7, RBM46, PTBP2, RBM15, HNRNPH1, MSI1, PABPC1, SF3B4, SFPQ, U2AF1, RBM33, DNAJC17, RBM45

Set: RRM RNP1
